Organism: Homo sapiens
Source: Harmonizome dataset PFOCR Pathway Figure Associations 2024
Set type: pathway
Association: protein-pathway associations extracted from figures in published literature
Measurement: association by literature curation

Genes (10):
MDM2, BRCA1, MDC1, RAD50, CDC25C, FANCD2, CDK2, ATM, MRE11, CDC25A

Gene list: PMC2714185__F1
Role of ATM in cellular responses (Pathway Figure Optical Character Recognition, )
Study: PMC2714185
Link: https://pfocr.wikipathways.org/figures/PMC2714185__F1.html
